Organism: Homo sapiens
Source: Enrichr library Rare Diseases AutoRIF ARCHS4 Predictions
Set type: genes associated with a disease
Resource: https://amp.pharm.mssm.edu/geneshot/

Genes (200):
SECTM1, ZYX, NUCB1, TRPM2, SBNO2, FCGRT, CD163, ACP2, CD14, TNFRSF1B, PARP10, TNFRSF1A, CTDSP1, ANXA11, STX11, NADK, SDF4, LILRB4, CYBA, HLA-A, ARHGEF11, CD68, CMKLR1, HK3, RAB20,
SLAMF8, ARHGAP4, ELF4, METRNL, PPP1R18, LGALS9, GRK2, ELL, EMILIN2, SRC, GRAMD1A, PSAP, TPCN1, LGMN, TBXAS1, LHFPL2, TNIP1, UNC93B1, ICAM1, CTSH, ITGAX, CYBB, IFI30, LRP10, SLC15A3,
MAPKAPK2, SH3BP1, CSF1R, IRF5, CAPZB, ARRB2, LITAF, WDR81, C5AR1, NCKAP1L, STAT6, DNM2, AP5B1, OGFR, TLN1, SLC43A2, CTSB, CTSD, C3AR1, STAB1, SIGLEC9, PLEKHM2, TNFRSF14, TYK2, GRINA,
IFNGR2, PLEKHO1, SQOR, TPP1, NINJ1, AMPD3, NCF2, STXBP2, FTL, CREG1, VASP, RIN3, NR1H3, ADAM8, ARAP1, ISY1-RAB43, CTSZ, CLCN7, CTSA, TNFSF13, AP5Z1, TRIM25, FERMT3, USF2, PIM3,
RELB, RAPGEF1, PRKCD, TYMP, MGAT1, RAB35, EFHD2, KCNQ1, MAP3K11, NPC2, ARHGEF2, TREM2, ABCD1, EHBP1L1, IL10RA, CTSS, RNASE1, TCIRG1, GMIP, TGFB1, TYROBP, CYTH4, STK40, TICAM1, MYO9B,
FMNL1, LAMP1, MOB3C, SPHK1, RXRA, RPS6KA1, RAB5C, FCER1G, PLCB2, MVP, ZNF710, TMEM127, SIRPA, TOM1, PIK3R5, BCL3, ITGAM, GNAI2, LILRB2, PLAUR, GPR84, PIK3AP1, EHD1, PLEKHO2, CAPG,
OSCAR, FBRS, GAK, RNF19B, SPI1, TNFAIP2, APOBR, ARHGAP31, SLC49A3, CEBPB, CHMP4B, LILRB3, CH507-9B2.1, SIGLEC1, PPM1M, CXCL16, GAA, FURIN, MAN2B1, GM2A, NFKB2, HEXB, MAP2K3, HCK, VSIG4,
TLR2, HMOX1, RHOG, PNPLA6, THEMIS2, MMP19, MMP9, LAPTM5, CHST11, NPL, C1QA, CD4, PFKFB3, RAB7B, ZC3H12A, TMBIM1, NFKBIE, ACP5, CCR1, PILRA, FPR3, C1QC, CCR5, GRN, DPP7

Gene list: Osteopetroses
